auditory neuropathy and optic atrophy
Drosophila melanogaster, Alliance of Genome Resources disease annotations

A multiple mitochondrial dysfunctions syndrome characterized by bilateral auditory neuropathy and optic atrophy that has material basis in homozygous or compound heterozygous mutation in the FDXR gene on chromosome 17q25.

Identifier: DOID:0070735
Synonyms: ANOA; AUDITORY NEUROPATHY-OPTIC ATROPHY SYNDROME; FDXR-related condition; MMDS9A; multiple mitochondrial dysfunctions syndrome 9A
Parent terms: is a autosomal recessive disease; is a multiple mitochondrial dysfunctions syndrome; is a vestibulocochlear nerve disease; is a Auditory Neuropathy; is a Hereditary Optic Atrophies
Evidence codes: IEA electronic annotation

Associated genes (1):
- dare (defective in the avoidance of repellents): implicated via orthology, IEA based on FDXR (Hsa)
